Gene set: Functioning pancreatic endocrine tumor
Species: Homo sapiens
Database: Enrichr library Rare Diseases GeneRIF Gene Lists
Set type: genes associated with a disease
Resource: https://www.ncbi.nlm.nih.gov/gene/about-generif

Genes (20):
KRT19, SSTR3, SSTR2, IGF2, MEN1, CDKN2A, CHGA, CCND1, PTGS2, INS, KIT, UCHL1, SSTR4, ATM, MNX1, SSTR5, TRIM33, GSK3B, SMAD4, SSTR1
